Organism: Mus musculus
Source: Gene Ontology annotations
Aspect: molecular function
Evidence codes: IEA electronic annotation; ISO sequence orthology; ISS sequence or structural similarity

Genes annotated directly (1):
- Ust (uronyl-2-sulfotransferase): enables, ISS; IEA; ISO

GO term: chondroitin 2-sulfotransferase activity
Catalysis of the reaction: 3'-phosphoadenosine 5'-phosphosulfate + chondroitin = adenosine 3',5'-bisphosphate + chondroitin 2'-O-sulfate. Results in sulfation of glucuronic acid and iduronic acid residues.
Identifier: GO:0034482
Synonyms: chondroitin 2-O-sulfotransferase activity; chondroitin 2-O-sulphotransferase activity
Parent terms: is a chondroitin sulfotransferase activity
